Organism: Canis lupus familiaris
Source: miRDB v6.0
Method: targets predicted by MirTarget, scored from 50 to 100; a score above 80 is most likely real

Predicted targets, score 80 to 90 (52):
ADAMTS5 ALCAM ATXN7 BBS5 C1H18orf63 C28H10orf88 CCDC62 CDCA7L CDKN2AIP CEP57 CEP97 CLDN8 CNBP CXXC4 DMXL1 DNAJB14 DOLPP1 EGLN1 EPC2 FAT2 GDAP1 GLIS3 HEATR3 HEBP2 KCNIP4
KIF18A LOC490770 MPZL2 MTX3 NEDD4L NYAP2 PAN3 PRRX1 RAB31 RAP2A RAPGEF5 ROBO2 SECISBP2L SENP7 SERINC5 SHOC2 SOHLH2 SRGAP1 STX17 TBP TXNDC9 UBE2K USP42 YME1L1 ZBED4
ZNF148 ZNF277

Predicted targets, score 90 to 100 (20):
- ANK2 (ankyrin 2)
- AP1G1 (adaptor related protein complex 1 subunit gamma 1)
- CCDC171 (coiled-coil domain containing 171)
- COQ2 (coenzyme Q2, polyprenyltransferase)
- CTSO (cathepsin O)
- DAZAP1 (DAZ associated protein 1)
- DCUN1D4 (defective in cullin neddylation 1 domain containing 4)
- EEA1 (early endosome antigen 1)
- FMR1 (Fragile X messenger ribonucleoprotein 1)
- GOLGA3 (golgin A3)
- GRB2 (growth factor receptor bound protein 2)
- PSD3 (pleckstrin and Sec7 domain containing 3)
- SEC23A (SEC23 homolog A, COPII coat complex component)
- SPATA17 (spermatogenesis associated 17)
- SRSF2 (serine and arginine rich splicing factor 2)
- THAP1 (THAP domain containing 1)
- TMEM59 (transmembrane protein 59)
- TPM1 (tropomyosin 1)
- TRPS1 (transcriptional repressor GATA binding 1)
- ZNF652 (zinc finger protein 652)

Transcript models since retired from RefSeq, score 80 or more (135):
- XM_014120004
- XM_005635181
- XM_005632025
- XM_014120003
- XM_005629550
- XM_005630310
- XM_005639422
- XM_005623075
- XM_014122289
- XM_005617981
- XM_005619450
- XM_003434127
- XM_536275
- XM_014120819
- XM_005638758
- XM_005628959
- XM_005642366
- XM_005635182
- XM_014106577
- XM_545140
- XM_014108939
- XM_005615922
- XM_014109901
- XM_014118592
- XM_005616231
- XM_005624310
- XM_014117777
- XM_014121837
- XM_540138
- XM_005639587
- XM_005629723
- XM_014118799
- XM_014120817
- XM_014109503
- XM_014120820
- XM_014109736
- XM_014120001
- XM_014119555
- XM_014118210
- XM_014120005
- XM_005629722
- XM_005621118
- XM_014122144
- XM_005634372
- XM_005622432
- XM_014122143
- XM_014108309
- XM_005632022
- XM_532048
- XM_005640384
- XM_014109555
- XM_005631982
- XM_546303
- XM_014118897
- XM_005615928
- XM_014118591
- XM_005624676
- XM_005628960
- XM_005632023
- XM_014116447
- XM_014109504
- XM_014110858
- XM_014109733
- XM_014109735
- XM_014121863
- XM_014122785
- XM_014115882
- XM_014109902
- XM_014113062
- XM_005615370
- XM_005630334
- XM_014122146
- XM_005639423
- XM_014109904
- XM_014122287
- XM_003433561
- XM_005633764
- XM_014109502
- XM_005625737
- XM_005635756
- XM_014106574
- XM_014112663
- XM_014112248
- XM_014122145
- XM_014108090
- XM_014117775
- XM_005628957
- XM_005634785
- XM_005628183
- XM_014117778
- XM_014109734
- XM_005630335
- XM_014111220
- XM_536242
- XM_005624991
- XM_539952
- XM_005615923
- XM_014110079
- XM_014111330
- XM_005634376
- XM_014120818
- XM_005628184
- XM_540977
- XM_005615368
- XM_005621117
- XM_537432
- XM_014106576
- XM_014118801
- XM_014119889
- XM_014109014
- XM_014118800
- XM_005618187
- XM_014120006
- XM_014120088
- XM_003432496
- XM_014107579
- XM_005628956
- XM_014122288
- XM_005634371
- XM_014117776
- XM_014106575
- XM_005615369
- XM_849416
- XM_005639424
- XM_005623718
- XM_003433287
- XM_014117730
- XM_014109029
- XM_014108971
- XM_014109909
- XM_014121802
- XM_005634374
- XM_005618188
- XM_542771
- XM_005624202

microRNA: cfa-miR-302d
